Phenotype: FYPO:0010055
Species: Schizosaccharomyces pombe
Database: PomBase single-locus phenotype annotations
Identifier: FYPO:0010055

Genes whose perturbation gives this phenotype (3):
- set2 (histone lysine H3-K36 methyltransferase Set2): set2delta (deletion, Chromatin immunoprecipitation experiment) PMID:40520116
- sgo2 (shugoshin Sgo2): sgo2delta (deletion, Chromatin immunoprecipitation experiment) PMID:40520116
- nts1 (protein Nts1): nts1delta (deletion, Chromatin immunoprecipitation experiment) PMID:40520116
